# lacrimoauriculodentodigital syndrome 1

Organism: Xenopus tropicalis
Source: Alliance of Genome Resources disease annotations
Evidence codes: IEA electronic annotation

A syndrome that has material basis in heterozygous mutation in the tyrosine kinase domain of the FGFR2 gene on chromosome 10q26 and that is characterized by autosomal dominant inheritance of abnormalities affecting the lacrimal and salivary glands and ducts, ears, teeth and fingers and toes.

Associated genes (2):
- fgf10 (fibroblast growth factor 10): implicated via orthology, IEA based on Fgf10 (Mmu)
- fgfr2 (fibroblast growth factor receptor 2): implicated via orthology, IEA based on FGFR2 (Hsa)

Identifier: DOID:0050331
Synonyms: Lacrimo-auriculo-dento-digital syndrome 1; LADD1; LADD Syndrome 1
Parent terms: is a autosomal dominant disease; is a LADD syndrome
